glucose-6-phosphatase activity
Macaca mulatta, Gene Ontology annotations

Catalysis of the reaction: D-glucopyranose 6-phosphate + H2O = D-glucose + phosphate. D-glucopyranose is also known as D-glucose 6-phosphate.

Identifier: GO:0004346
Parent terms: is a sugar-terminal-phosphatase activity
Aspect: molecular function
Evidence codes: IBA biological aspect of ancestor; IEA electronic annotation

Genes annotated directly (4):
- G6PC1 (glucose-6-phosphatase catalytic subunit 1): enables, IBA; IEA
- G6PC3 (glucose-6-phosphatase catalytic subunit 3): enables, IEA; IBA
- IMPA1 (inositol monophosphatase 1): enables, IEA
- G6PC2 (glucose-6-phosphatase catalytic subunit 2): enables, IBA; IEA
